Organism: Homo sapiens
Source: Enrichr library DepMap CRISPR GeneDependency CellLines 2023
Set type: genes whose CRISPR knockout reduces the fitness of a cancer cell line
Resource: https://depmap.org/

Genes (469):
PPM1N, PGP, FAF2, EPS8L3, DDX39A, CHKA, TIMM10B, SYNJ1, GIGYF2, PCDHB7, EIF3L, SUCLG1, CD151, FGFR1OP2, COQ5, SATB1, C8orf33, ZEB2, MRPS33, DNLZ, NUFIP2, FOXL2NB, BCL6, RABIF, GLRX5,
ZMYND8, PPY, IGSF3, MRPL20, KHDC4, CXXC1, SLC4A7, CDH24, MORF4L1, CHUK, ENO1, LSM12, LINGO3, ATP5ME, SEPSECS, NSMCE4A, ARID2, SAMD4B, CRP, ALG9, MED15, MSL1, DPH1, PRUNE1, ALG6,
EBF1, PRODH, CEP43, GCN1, GP1BB, RAB6A, VPS29, DHODH, MARCHF5, EXOC7, ACACA, TAF13, YWHAB, UQCRB, MATR3, TRUB2, KMT2B, TUFM, RAB35, PPA2, OXSM, GCSH, BAP1, MPDU1, OST4,
BTBD17, STK11, MRPL54, ZNF273, MLLT1, UMPS, TFPT, NMNAT1, PITRM1, ZMIZ1, YME1L1, ADAT3, PRCC, ATP7A, OR4C46, PDE8B, DNAJA1, MRPL19, CYC1, SH3GL1, COX6B1, CMIP, PRKCE, DENND4A, RCOR1,
POGZ, RHOH, SMIM7, ASTN1, FH, GALE, NSUN4, CYB561A3, TPRKB, MRPS27, BCS1L, MTHFD1, ZNF217, NARS2, SLC31A1, DNAJB11, RABL2A, DIS3L, HCCS, AK2, PSTK, CCL27, COASY, MRPL9, DCPS,
CTBP1, PAX5, HEMK2, CHMP1A, REV3L, ALG3, MIOS, UCHL5, FAM50A, HAPSTR1, ASS1, SMARCA4, MAPK14, DNAJC19, UMOD, ADSS2, TOR2A, ATF6, TTC7A, DARS2, SLC4A5, IKZF1, CPOX, OTUD5, DUXA,
TXNRD1, ATP6V0E1, RING1, TRMT10C, NFRKB, MRPL58, CEPT1, MNT, AARS2, TRMT61A, CDIN1, PARS2, ABHD17A, STRIP1, MRPL12, CEP85, STARD7, OR51I2, NIPBL, SLC33A1, DPM1, UBE2V1, ADNP, MED10, CD79B,
USP18, UBE2G2, TPK1, DHX35, POU2AF1, TAF5L, SDHB, RHOA, DOLK, ASH2L, MT2A, PFAS, FBXO11, FOCAD, PPCDC, FUS, PLEKHG6, DLD, FPGS, MOGS, MRPS6, FRG2C, ALG8, SRD5A3, SKIC2,
STAG2, ZFAT, SKIC3, SSBP1, TEDC1, RBFA, MYO1H, POLG2, MANF, CSK, DYRK1A, KRTAP17-1, TWNK, RDM1, MRPL28, LARS2, HUS1, NGRN, STX4, RHOG, ARF6, DERL2, HNRNPA2B1, QRSL1, EP300,
CEP55, PRKCSH, API5, FOXN1, SCO1, KGD4, AP1M1, KRTAP5-3, SEPHS2, SPMAP1, CCNT1, EPCAM, SPI1, UBR5, TTLL11, UQCC2, HAPLN2, HCN2, IDH3A, MBNL1, MRPS15, MIMS1, RSPH9, CHP1, LIAS,
WDR59, PTCD1, TRNAU1AP, DHX29, SYK, MRE11, SLC16A1, METTL1, DPY30, HADHA, CACNB3, CKS2, ISCA1, KDM8, TMX2, AURKAIP1, TIMM17A, ARID1A, ATP2B1, SUCLA2, TRPC1, SLC20A1, ELOA, MED23, MYB,
UBE2G1, EFR3A, OR7G2, RBSN, ZRANB2, DROSHA, CHCHD3, MTRF1L, JPH4, IGFBP7, SUGP2, VPS45, COX4I1, MRPS2, ATP23, TAF6L, MRM2, RCVRN, PFDN4, TFB1M, NACA2, MRPL47, OR10A4, KCNJ9, HK2,
MRPL3, ATXN2L, TUBB4A, SLC6A6, LIPT2, MRPS25, OR6C6, DLST, MRPL14, CNOT11, UGP2, MEF2B, DCAF8, DERL1, NDUFA13, TEDC2, COA3, CBFB, MRPS7, NFU1, ATP1B3, SNRNP48, SLC19A1, MAP1LC3B, PRDM10,
NASP, ATIC, ACSL4, DIDO1, PPP1R1A, MRPL50, GPI, MYO9B, CTRB2, YPEL3, SLC25A38, SHB, BTAF1, CAND1, ABHD11, ALAD, TADA3, CD79A, COX16, SCAF4, LAMTOR4, CAD, RCC1L, PMM2, NCKAP1L,
RRAD, ALDH18A1, CWC25, SLC25A1, COA5, ALG12, RBM15, SLC35G3, CLPB, KEAP1, RNASEH2A, LRP8, ATP13A1, DPM2, MIX23, LIG1, FGF14, RPP25L, CD19, RARS2, PTBP1, CCND3, ZNF236, COA7, MRPL22,
DNAJC3, TADA1, NXT1, LENG8, SLC25A26, MUS81, PRPF39, HNRNPA1, DICER1, MRPL51, MRPL16, IRF8, HSD17B10, SDHA, HDAC1, POM121, SAP130, KMT2D, GANAB, TAF3, CLK2, KRTAP10-1, RFK, EIF4E2, ATP6V0A2,
COX11, FDX1, HEATR3, LRRC71, SLC25A19, SLC7A5, AIFM1, CCDC144A, STK38, BRD7, GOLGA8R, TCF3, MGAT1, RRAGC, NAA35, AQP6, UTP14A, SLC2A1, CHP2, CCDC51, TEFM, HDGFL2, KIF14, RNASEH2C, SDHAF2,
OS9, CIT, MRPL46, MBTPS2, RPUSD4, RASGRP3, AVPR1A, EEFSEC, TTC14, FAM20A, RGP1, IMPDH2, DOLPP1, GFM1, MTERF3, GDI2, METTL17, NDUFB4, ELAVL1, CARM1, POT1, NAMPT, EARS2, ANKRD54, SRM,
COX5B, GFM2, TSC2, ATXN7L3, VPS52, ATP10A, LDB1, MRPL24, MSC, MED24, MED19, ELOF1, MPP2, PPCS, GAPVD1, SMARCD1, C9orf78, PNKP, SUZ12

Set: BLUE-1
